Organism: Mus musculus
Source: miEAA, GO Annotations indirect mature

microRNAs (1):
mmu-miR-202-3p

microRNA set: positive regulation of hypersensitivity (GO:0002885)
